# Mixed anxiety and depressive disorder

Organism: Homo sapiens
Source: DisGeNET, all sources
Class: Mental or Behavioral Dysfunction

Score 0.3 or more (2):
FMR1, PLXNA2

Score 0.1 to 0.3 (1):
LTBP3

Score below 0.1, mostly text-mined (142):
SLC6A4, BDNF, CRH, CRHR1, KRT7, OPRK1, TAL1, SCLY, COMT, IL6, CRP, GAD1, NPY, COPE, COPD, LINC02210-CRHR1, DNASE1L3, FLT4, NR3C1, HTR2A, LEP, SMCP, CNTN3, SLC6A3, SQSTM1,
PKD2L1, MOCOS, ALLC, ZC4H2, TPH2, PSS, PARP1, CRYBG1, ALDH2, AMPD1, APOE, FAS, ARSD, BRCA1, BRCA2, CAPS, CISH, CORT, CRHR2, CYP2B6, DRD2, DRD3, DRD4, DMTN, ESR1,
F3, FGF14, GAD2, GATA3, GRIK4, GRIN2A, GRM1, GRM2, GSK3B, GTF2H1, HARS1, HNRNPU, HSD11B1, HTR1A, HTR1B, HTR2C, HTR6, ICAM1, IGF1, IGFALS, IL1B, L1CAM, MXD1, MAOA, MIF,
MTHFR, NOS1, NUCB2, OPRL1, OPRM1, OXTR, P2RX7, PAEP, SERPINE1, SERPINB2, PDE4A, PDGFB, CFP, PNOC, POR, PSMD9, PTS, REN, RPS19, SCD, SMS, SOD1, TAC1, THAS, THOP1,
TNF, FZD4, TP63, NOL3, AURKB, ADIPOQ, NOS1AP, WASF2, TNIP1, SMC2, KHDRBS1, LPAR3, NUP62, TMEM59L, FOXD3, ACAD8, SLC45A2, DCTN4, LGR6, PPP1R2C, DTNBP1, PTPN5, BATF2, MRGPRX3, MRGPRX4,
LRRK2, GPR151, RSS, OR2AG1, OXER1, LRWD1, GPRC6A, MRGPRX1, LAMA1, MCIDAS, MIR124-1, MIR206, VN1R17P, GPR166P, MIR451A, LINC00273, PANDAR

UMLS: C0338908
